ZNF843 (zinc finger protein 843)
Homo sapiens, ChEA3 tissue library, liver

Content: genes co-expressed with the factor in samples of this tissue

Co-expressed genes (300):
MRPS17P1, ATP1A4, ZNF99, PSPN, ZNF554, MORN3, HMGB1P39, RNF222, LRRD1, UQCRHL, AC110926.4, ZNF713, RP11-570L14.1, ZNF793, RSPH3, RP5-961K14.2, RP11-124D2.7, RP11-307A17.2, RP11-229P13.2, TCF23, SLC52A1, PCDHGA6, TERB1, TRMT10B, HAP1,
ZBTB8A, ZNF8, ZNF556, RP11-809N15.3, KCNA7, OR7D2, RPS6P20, CDH18, RP11-2I17.1, AC073065.3, DRAXIN, CDHR4, ELOCP33, RP11-270M14.1, METTL2B, AC009967.3, C2orf81, ZBTB3, ZNF283, ZNF347, ZIM3, CMB9-22P13.1, SLC19A4P, TSPAN10, STPG1,
RBM22P2, P2RX5-TAX1BP3, ZNF716, POLN, RP11-586D19.1, TRPM4, AL354828.2, NANOG, RP11-382D8.5, NACA4P, ZNF500, RPS20P22, RPS6KA5, WDR31, RNFT2, RP11-648O15.1, RP11-624J6.2, AC010886.2, CACNG8, ICA1L, C1orf167, INGX, RP11-566K19.12, PRSS40A, ZNF726,
MYT1L, CTD-2521M24.4, CTRC, LRRC57, ZNF665, BCAS4, ZNF382, B3GNT4, AL049794.1, WDR17, AC074019.2, FAM227A, IHO1, ZBTB8B, NOS2P3, TMEM266, NPFFR1, CFAP97D1, LCTL, RP11-77H9.1, ZNF90, SLC24A4, MTCO1P25, AC073551.1, NOS1,
CCDC157, ODCP, FUT2BP, BNIP3P28, IGHVII-20-3, PLA2G2C, MGC2752, IZUMO2, ATG10, AL354828.1, RP11-722G7.1, AP006285.1, AP006285.2, NEK5, RP11-339B9.1, CYP4F8, SLC7A14, DISP2, DUSP28, ARHGAP42P4, IZUMO1, AL353898.1, FTLP10, ZNF101, RP5-859M6.1,
CFAP300, TSLIG3C, HRH4, PCDH11X, PPP5D1P, IGHVII-30-43, ZNF492, ZNF506, ZNF321P, RP4-701O16.5, MTND4P30, ZDHHC24, LRTOMT, DGKB, CEP89, NME7, CRLF3, KCNJ14, ZNF483, PROSER3, DIRAS2, ZNF430, PDZD7, CHST6, DACT3,
SPINK9, PABIR3, ASB18, RP13-198D9.4, RPGRIP1L, POTEKP, IMPG2, USP9YP3, CSTPP1, RIMS2, EIF3FP3, ZNF669, SLC35E3, LINC02210, FAM86DP, DOCK8-AS1, SLC9A4, CCDC122, TMPRSS12, DNAAF10, SAG, FUT2, RP11-266I3.1, ADGRD2, RP11-310N16.1,
BCL2L15, PANO1, TLL2, CENPBD2P, WBP2NL, MTFMT, CRX, DDX25, HSP90AB2P, DMC1, CTB-167G5.6, RP11-390M11.1, POLR2J3, PIAS3, SLC17A7, AP4S1, SMG9, TMEM236, POU5F1B, UBXN2A, LINC03042, RP11-44D5.1, ZNF829, AC004813.1, CCNB3P1,
PCDHGB8P, ZNF835, CHST12, FAM120B, SPATA31A7, AC004953.1, NUDT19, CIBAR1P2, VPS53, CEP19, ZNF595, ASTN2, RP11-486A14.1, ZNF681, MYCBPAP, HMGB1P8, ZC3H12D, SLC36A2, SLC24A2, RP11-804M7.1, YWHAQP5, ACTL11P, ZDHHC3, HSD11B1L, AC016712.1,
GDF9, AC017081.1, AC017081.3, S100A6, C3orf49, MCF2L2, PCDHGA8, LRRC74B, MIEN1, ZNF431, PACRGL, ZNF766, RP11-745O10.4, ZBTB25, WFDC8, ZNF620, PMCHL1, ZNF90P3, POLR3K, RPS6P25, CEP112, RP11-24B13.2, GOT2P2, KIR3DX1, SSBP2,
AP2S1, MPP4, DDX50P1, PCDH11Y, ZNF85, E2F3P2, C14orf39, FUT8, RPL5P18, RP11-346C16.4, CENPL, SENP3-EIF4A1, SFR1, FBXO36, CTB-134H23.3, ADAM5, MANSC1, RP11-15G8.1, NME6, LDAF1, CCDC74BP1, AARD, VASH2, AP5S1, EID2B,
LIN7B, EIF5AL1, PDILT, DNMT3A, DYDC1, PGM5P2, TMEM105, PNLIPRP1, SUN3, TSSC2, EIF4A1P4, GAPDHP40, UQCRFS1P1, ZNF169, RDH13, PRR19, VENTXP4, C9orf85, AP1S3, GSTO2, RP3-499B10.3, PCDHA9, ZNF426, TMEM145, AC010287.1
